Biliary atresia extrahepatic
Homo sapiens, Enrichr library Rare Diseases AutoRIF ARCHS4 Predictions

Set type: genes associated with a disease
Resource: https://amp.pharm.mssm.edu/geneshot/

Genes (200):
ABCD1 ACOD1 ACSL1 ADA2 ADGRE2 ADORA2A AMPD3 ANXA11 AOAH AP5B1 APOBR APOL2 APOL3 APOL6 AQP9 ARAP1 BCL3 C1QA C1QC C3AR1 C5AR1 CASP5 CCR1 CCR5 CCRL2
CD14 CD163 CD274 CD4 CD40 CD68 CEBPB CHMP4B CMPK2 CREG1 CSF1R CTSB CTSH CTSS CTSZ CXCL16 CYTH4 DHX58 DRAM1 DTX3L EFHD2 EHD1 ELF4 ELL EMILIN2
EPSTI1 FCER1G FCGRT FLVCR2 FOSL2 FTL FURIN GBP1 GBP2 GPR132 GPR84 GRAMD1A GRN HCK HELZ2 HLA-A HLA-E ICAM1 IER3 IFI30 IFI35 IFIH1 IFIT2 IFIT3 IFNGR2
IL10RA IL13RA1 IL15RA IL1RN IL27 IRAK2 IRF1 IRF5 IRF7 IRF9 ISG20 ITGAX KCNQ1 LACTB LAMP1 LAP3 LAPTM5 LCP2 LGALS9 LILRA6 LILRB1 LILRB2 LILRB3 LILRB4 LILRB5
LITAF LRP10 LYN MAN2B1 MAP2K3 MAPKAPK2 METRNL MGAT1 MMP19 MOB3C MSC MVP MX2 MYO9B NCF2 NEURL3 NFKB1 NFKB2 NFKBIE NINJ1 NOD2 NPL NUCB1 OAS1 OAS2
OASL OGFR OSCAR PARP10 PARP12 PARP14 PFKFB3 PIK3AP1 PIK3R5 PILRA PIM3 PLAUR PLEKHO1 PLEKHO2 PML PPP1R18 PRKCD PSAP RAB20 RAB7B RELB RHOG RIPK1 RNF19B RPS6KA1
RSAD2 SBNO2 SECTM1 SHFL SIGLEC1 SIGLEC9 SIRPA SLAMF1 SLAMF7 SLC15A3 SLC2A6 SLC43A2 SLC7A7 SOCS1 SOCS3 SOD2 SPHK1 SPI1 SPSB1 SQOR SRC STAT6 STX11 STXBP2 SUSD6
TAP1 TCIRG1 TEP1 THEMIS2 TICAM1 TLR2 TLR8 TMBIM1 TMEM127 TNF TNFAIP2 TNFAIP8 TNFRSF14 TNFRSF1B TNFSF10 TNIP1 TOM1 TRAF1 TRIM25 TYMP TYROBP UNC93B1 VASP ZC3H12A ZNFX1
